Organism: Homo sapiens
Source: Enrichr library Rare Diseases AutoRIF Gene Lists
Set type: genes associated with a disease
Resource: https://amp.pharm.mssm.edu/geneshot/

Genes (205):
ACE, ACR, ACTC1, ACYP2, ADORA1, ADRA2C, ADRB1, ADRB2, AGT, AGTR1, AKAP10, AKAP9, ALK, ANK2, AP1G2, APC, APCS, APOB, ARF1, ARNT, ASL, ATP1B1, ATR, BAD, BCL2,
BID, BSG, CA2, CACNA1A, CACNA1C, CACNB2, CAD, CALM1, CALM2, CALM3, CASQ2, CAST, CAV1, CAV2, CAV3, CD2, CD4, CD68, CFB, CFI, CFP, CHUK, CNOT1, COIL, COMT,
CSMD2, CYP17A1, CYP2C19, CYP2D6, CYP3A4, CYP3A5, DBP, DGAT1, DMPK, DSE, DSP, ERG, ESR1, F10, FABP7, FBN1, FGA, FLT3, FURIN, GALE, GAN, GAPDH, GINS3, GIP, GLA,
GLS, GPD1L, GRIA1, HAL, HBA1, HFE, HP, HRAS, IGF2, IK, IL10, INA, IRX3, IRX5, ITCH, JAK3, KCNA5, KCND2, KCND3, KCNE1, KCNE2, KCNE3, KCNE4, KCNE5, KCNH1,
KCNH2, KCNH6, KCNJ2, KCNJ5, KCNN2, KCNQ1, KCNQ2, KCNQ3, KCNQ4, KCNQ5, KCNV2, KCTD1, KIT, KL, KY, LAT, LCT, LITAF, LMNA, LTK, LUM, MAF, MAK, MAL, MARCO,
MCL1, MEN1, MOK, MOS, MSN, MVP, MYBPC3, MYC, MYH6, MYH7, MYOZ2, NAV1, NDRG4, NNT, NODAL, NOS1, NOS1AP, NOTO, NUBPL, OMP, PAH, PAM, PDE5A, PICALM, PIP,
PKP2, PLN, PRKAG2, PRKN, PTGS2, PTH, PTS, PVR, RAB11B, RAN, REL, RHO, RNF207, RYR1, RYR2, RYR3, S1PR1, SCD, SCN1B, SCN3A, SCN3B, SCN4A, SCN4B, SCN5A, SETD6,
SHD, SLC22A23, SLC5A2, SLC5A3, SLC6A9, SLC8A1, SNTA1, SP1, SPR, SPX, SSB, STAT1, STRADA, TAFAZZIN, TAT, TERT, TF, TG, TLE5, TMC1, TOX, TPTE, TRDN, TRIO, TST,
TTR, UBC, VHL, VIP, ZNF385B

Set: Long QT syndrome 10
